Organism: Drosophila melanogaster
Source: FlyEnrichr library KEGG 2019
Set type: genes taking part in a curated pathway

Genes (66):
- 18SrRNA:CR41548 (18S ribosomal RNA:CR41548)
- 5.8SrRNA:CR45852 (5.8S ribosomal RNA:CR45852)
- 5SrRNA:CR33375 (5S ribosomal RNA)
- 5SrRNA:CR33376 (5S ribosomal RNA)
- 5SrRNA:CR33378 (5S ribosomal RNA)
- 5SrRNA:CR33379 (5S ribosomal RNA)
- 5SrRNA:CR33400 (5S ribosomal RNA)
- 5SrRNA:CR33401 (5S ribosomal RNA)
- 5SrRNA:CR33402 (5S ribosomal RNA)
- 5SrRNA:CR33403 (5S ribosomal RNA)
- 5SrRNA:CR33404 (5S ribosomal RNA)
- 5SrRNA:CR33427 (5S ribosomal RNA)
- 5SrRNA:CR33428 (5S ribosomal RNA)
- 5SrRNA:CR33429 (5S ribosomal RNA)
- 5SrRNA:CR33438 (5S ribosomal RNA)
- 5SrRNA:CR33439 (5S ribosomal RNA)
- 5SrRNA:CR33440 (5S ribosomal RNA)
- 5SrRNA:CR33441 (5S ribosomal RNA)
- 5SrRNA:CR33442 (5S ribosomal RNA)
- 5SrRNA:CR33443 (5S ribosomal RNA)
- 5SrRNA:CR33444 (5S ribosomal RNA)
- 5SrRNA:CR33445 (5S ribosomal RNA)
- 5SrRNA:CR33446 (5S ribosomal RNA)
- 5SrRNA:CR33447 (5S ribosomal RNA)
- 5SrRNA:CR33448 (5S ribosomal RNA)
- bonsai (bonsai)
- mRpL22 (mitochondrial ribosomal protein L22)
- mRpL23 (mitochondrial ribosomal protein L23)
- mRpL24 (mitochondrial ribosomal protein L24)
- mRpL27 (mitochondrial ribosomal protein L27)
- mRpL28 (mitochondrial ribosomal protein L28)
- mRpL30 (mitochondrial ribosomal protein L30)
- mRpL32 (mitochondrial ribosomal protein L32)
- mRpL33 (mitochondrial ribosomal protein L33)
- mRpL34 (mitochondrial ribosomal protein L34)
- mRpL35 (mitochondrial ribosomal protein L35)
- mRpL36 (mitochondrial ribosomal protein L36)
- mRpS14 (mitochondrial ribosomal protein S14)
- mRpS16 (mitochondrial ribosomal protein S16)
- mRpS17 (mitochondrial ribosomal protein S17)
- mRpS2 (mitochondrial ribosomal protein S2)
- mRpS6 (mitochondrial ribosomal protein S6)
- mRpS7 (mitochondrial ribosomal protein S7)
- mRpS9 (mitochondrial ribosomal protein S9)
- RpL10 (Ribosomal protein L10)
- RpL11 (Ribosomal protein L11)
- RpL12 (Ribosomal protein L12)
- RpL13 (Ribosomal protein L13)
- RpL22-like (Ribosomal protein L22-like)
- RpL7A (Ribosomal protein L7A)
- RpS14a (Ribosomal protein S14a)
- RpS14b (Ribosomal protein S14b)
- RpS15Aa (Ribosomal protein S15Aa)
- RpS15Ab (Ribosomal protein S15Ab)
- RpS2 (Ribosomal protein S2)
- RpS27A (Ribosomal protein S27A)
- RpS28-like (Ribosomal protein S28-like)
- RpS28a (Ribosomal protein S28a)
- RpS28b (Ribosomal protein S28b)
- RpS3 (Ribosomal protein S3)
- RpS4 (Ribosomal protein S4)
- RpS6 (Ribosomal protein S6)
- RpS7 (Ribosomal protein S7)
- RpS8 (Ribosomal protein S8)
- RpS9 (Ribosomal protein S9)
- tko (technical knockout)

Gene list: mRpS10
